# RNA folding chaperone

Organism: Escherichia coli K-12
Source: Gene Ontology annotations
Aspect: molecular function
Evidence codes: EXP inferred from experiment; IDA direct assay

Binding to an RNA or an RNA-containing complex to assist the folding process.

Genes annotated directly (2):
- hfq (RNA-binding protein Hfq): enables, EXP PMID:21330354
- rsmC (16S rRNA m(2)G1207 methyltransferase): enables, IDA PMID:31972066

Identifier: GO:0140691
Parent terms: is a molecular_function
